Transcription factor: ZFP2 (ZFP2 zinc finger protein)
Species: Homo sapiens
Database: ChEA3 tissue library, prostate
Content: genes co-expressed with the factor in samples of this tissue

Co-expressed genes (300):
THPO CATSPER3 HPGDS KCNIP1 ZNF454 RP3-369A17.6 COL23A1 GFRA3 RP5-874C20.8 IL13 LY86 RASGEF1C CTD-2195M15.1 HESX1 CTD-2015H6.2 RPL7P18 SEPHS2P1 RP1-130G2.1 RP11-798K23.5 RP11-281O15.7 RP11-244E17.1 TIFAB MTCO3P9 HMGB3P3 BTN1A1
LARP1P1 TEX44 CCNI2 PLAC8L1 AC007679.4 CNTN2 AC132008.1 DDTP1 SLC6A7 TIMD4 RP11-72M10.4 SEMA5B ZNF602P CASR HMGB3P22 VIP RP11-466G12.2 RP11-669B18.1 NT5C3AP1 ARPC4-TTLL3 RNF130 SLC30A8 TTC23L RP11-529F4.1 ALMS1P1
FOSL1P1 HAND1 LTO1P1 GUSBP6 C3orf22 CTB-2L9.1 ROPN1 ZNF732 RP11-83A24.1 PRSS50 RPL17P17 CFAP100 RP11-501M7.1 FABP4 BTN2A3P ATP13A4 PFN4 PKD2L1 IL38 RPS20P4 DYNC1I1 CAPN9 SLC34A1 NMNAT3 RP11-651P23.2
OR7E59P AC009237.2 AL121657.4 PSD SHISAL2B BIRC7 XPNPEP2 IL17B LTC4S RHOXF1 TSKS LGALS12 CES5A RPL12P21 DEFB124 SLC5A7 RP11-65E22.2 BTBD16 RP5-966M1.5 RP11-578F21.6 CIDEA FXYD6-FXYD2 SLC39A12 CTD-2026G22.1 SEL1L2
TMED10P2 SLN CTD-2587H24.4 RP11-432B6.1 PPP1R14A RP11-478C6.6 SNCG TREM2 PRIMPOL AC002985.3 CEACAM21 CES1P1 AC008074.1 FKBP7 KRT83 CTD-2528L19.4 HAS1 TNNI2 EGFL6 GLT1D1 ANKRD31 RP11-480D4.4 SPZ1 CDHR2 COX7A1
NYAP1 IRF4 RP11-373N24.2 AC092159.1 RP4-633H17.2 RARRES2 RP11-690C23.3 CDO1 GFRA2 LIN28AP1 TRIM61 RPL29P11 MTND3P16 MTND4LP17 RP11-446H18.1 RP11-731C17.1 RP4-682E18.1 CTD-2593A12.3 RP11-756P10.1 RP4-771M4.2 AC096649.1 AC092578.1 CRB2 AC007969.4 CTC-428G20.1
ZNF474 CYCSP12 RP5-966M1.7 MRPL50P1 RP4-801G22.3 RPS17P1 DPPA2P3 CAMLG MCFD2P1 ELOCP21 C1orf185 VN1R13P RP11-270B14.1 AQP12B RP11-136I13.1 AC016561.1 AC005041.11 AQP12A KIF25 RP11-517B11.6 UBTFL8 Z95704.3 RIT2 RP3-336K20__B.2 CTXN3
RP3-522D1.2 PABPC1P7 RP11-122G18.9 RPL3P13 MSGN1 RP11-435F17.3 FAM170A CHURC1-FNTB RP11-478C6.1 RP11-492I2.1 ZBTB49 TAC1 ACOT12 SPINK4 DUX4L9 H1-8 GAP43 MAS1L CTC-447K7.1 AC010468.1 S100A6 BCL2L12P1 RP11-550I24.3 PCDH12 UBL5P3
BRD9P2 CPA3 ACTG1P1 PDCD1 RP11-648M2.1 ASS1P7 RP11-395C3.1 AC092933.3 PRSS46P PPP1R36 RPS3AP25 HCST MRPL57P3 TNNT3 RP11-440D17.5 RP5-837O21.2 RPL6P9 RP11-98D18.7 RP11-369K17.2 AC069213.4 RP11-447H19.4 SNX31 TBX20 CTC-563A5.4 GTF3AP1
HELQ ANGPTL5 GSTM1 CTD-2301A4.1 ZIM2 FGF18 AOC4P RP11-457M11.6 SMIM23 DAP3P2 TMPRSS11CP NPY5R ATOX1 RXFP3 DDX11L10 RP11-451H23.1 CTD-2522B17.8 GTF2F2P1 ZNF34 A4GNT RP11-588L15.1 RPL7P17 AURKC RP11-123J14.4 OR13Z3P
RP11-332L8.1 EIF3KP1 STIMATE-MUSTN1 SLC13A2 RP11-416H1.1 MEGF10 MARK3P3 MROH2A RPLP1P6 TMEM89 COX6B1P5 RPL23AP40 RP11-333E13.2 ZNF366 GNAT1 RP3-520B18.1 SNAI1P1 OR7E122P PTPRN RP11-567M21.3 RP11-449H3.2 WDR49 AC092651.1 RPS26P21 HSPA8P19
MTCO2P21 TEC RP11-72K17.1 HNRNPA1P61 SLC4A9 DNAAF11 PMF1-BGLAP KRT18P63 TH RSPO2 BCO1 PCDHB4 SEPHS1P6 RPL21P42 RP11-708J19.3 ARHGEF33 RP11-206P5.2 RPSAP39 CFAP36 PDE1A ADGRB3 ZHX1-C8orf76 CTD-2235C13.1 PDCL3P4 PRSS45P
